PMC4176946 F2
Homo sapiens, Enrichr library PFOCR Pathways 2023

Study: PMC4176946
Set type: genes read from a pathway figure of a published paper
Resource: https://pfocr.wikipathways.org/

Genes (9):
FGF21, FOXA2, FOXO3, PPARA, SIRT1, SIRT3, SIRT4, SIRT5, TSC1
